# TIMM8A

Organism: Homo sapiens
Source: Harmonizome dataset Pathway Commons Protein-Protein Interactions
Set type: interacting protein
Association: protein-protein associations from low-throughput or high-throughput protein-protein interaction data
Measurement: association by data aggregation

translocase of inner mitochondrial membrane 8 homolog A (yeast). This translocase is involved in the import and insertion of hydrophobic membrane proteins from the cytoplasm into the mitochondrial inner membrane. The gene is mutated in Mohr-Tranebjaerg syndrome/Deafness Dystonia Syndrome (MTS/DDS) and it is postulated that MTS/DDS is a mitochondrial disease caused by a defective mitochondrial protein import system. Defects in this gene also cause Jensen syndrome; an X-linked disease with opticoacoustic nerve atrophy and muscle weakness. This protein, along with TIMM13, forms a 70 kDa heterohexamer. Alternative splicing results in multiple transcript variants encoding distinct isoforms.[provided by RefSeq, Mar 2009] (NCBI Entrez Gene Database, 1678)

Genes (45):
PIP4K2A, TIMM13, ATL3, UBE2L6, EMC1, SS18L1, USP30, JOSD1, FLOT1, TMEM38B, ERLEC1, GLG1, BCAP31, HACD3, UGGT1, PHB1, MAX, NGLY1, SEL1L, SPCS2, SPAG5, SEC62, PHB2, CALM1, PRKCSH,
RER1, VTI1A, ENDOD1, MDM2, ADRM1, RHOC, UBC, PGRMC1, VAPA, LMAN1, RABGAP1, CLPB, SF3A1, CHCHD4, QKI, TIMM8B, SPCS3, GFER, STAM, SURF4

Link: http://www.ncbi.nlm.nih.gov/gene/1678
